cytokine binding
Mus musculus, Gene Ontology annotations

Binding to a cytokine, any of a group of proteins that function to control the survival, growth and differentiation of tissues and cells, and which have autocrine and paracrine activity.

Identifier: GO:0019955
Parent terms: is a protein binding
Child terms with annotated genes: interleukin-33 binding (1); chemokine binding (35); interferon binding (3); interleukin-1 binding (7); interleukin-10 binding (1); interleukin-11 binding (5); interleukin-12 binding (2); interleukin-17 binding (1); interleukin-2 binding (3); interleukin-3 binding (1); interleukin-6 binding (2); interleukin-9 binding (1); macrophage migration inhibitory factor binding (2); BMP binding (21); interleukin-18 binding (2); interleukin-16 binding (1); interleukin-20 binding (3); interleukin-22 binding (1); interleukin-23 binding (2); tumor necrosis factor binding (7); transforming growth factor beta binding (24); granulocyte colony-stimulating factor binding (2); ciliary neurotrophic factor binding (1); high mobility group box 1 binding (1)
Aspect: molecular function
Evidence codes: IBA biological aspect of ancestor; IDA direct assay; IEA electronic annotation; IPI physical interaction; ISO sequence orthology; ISS sequence or structural similarity

Genes annotated directly (20):
- Csf3r (colony stimulating factor 3 receptor): enables, IEA
- Fzd4 (frizzled class receptor 4): enables, IPI with Ndp PMID:15035989; IEA; ISO
- Bgn (biglycan): enables, IPI with Tgfa (has input Tgfa) PMID:15572151
- Tnfrsf11a (tumor necrosis factor receptor superfamily, member 11a, NFKB activator): enables, IBA; IEA; ISO
- Cntfr (ciliary neurotrophic factor receptor): enables, ISO; IEA
- Kit (Kit proto-oncogene receptor tyrosine kinase): enables, IEA; ISS; ISO
- Cd74 (CD74 antigen (invariant polypeptide of major histocompatibility complex, class II antigen-associated)): contributes to, IDA PMID:18056708 | enables, IEA; ISO
- Tnfrsf9 (tumor necrosis factor receptor superfamily, member 9): enables, IPI with Tnfsf9 (has input Tnfsf9) PMID:18640726
- Kdr (kinase insert domain protein receptor): enables, IPI with Grem1 PMID:20660291
- Crlf1 (cytokine receptor-like factor 1): enables, IBA; IEA; ISO
- Il31ra (interleukin 31 receptor A): enables, IPI with Il31 (has input Il31) PMID:21182835; IBA; IEA
- Pou5f1 (POU domain, class 5, transcription factor 1): enables, IDA PMID:23495099
- Lifr (LIF receptor alpha): enables, IBA; ISO
- Cd44 (CD44 antigen): contributes to, IDA PMID:18056708
- Osmr (oncostatin M receptor): enables, IPI with Il31 (has input Il31) PMID:21182835; IBA
- Csf1r (colony stimulating factor 1 receptor): enables, IPI with Csf1 PMID:19017797; IDA PMID:8007983; IEA; ISO
- Il12rb1 (interleukin 12 receptor, beta 1): contributes to, IPI with Il12b PMID:11114383; IPI with Il23a PMID:11114383
- Cxcr4 (C-X-C motif chemokine receptor 4): enables, IEA
- Ccr2 (C-C motif chemokine receptor 2): enables, IPI with Ccl2 (has input Ccl2) PMID:8631787
- Ifngr1 (interferon gamma receptor 1): enables, IEA

Genes annotated directly: enables, ISO (6):
Casp1 Ifnar1 Gbp2b Tnfrsf14 Gbp2 Ifnar2

Genes annotated directly: enables, IBA (10):
- Ghr (growth hormone receptor)
- Il12rb2 (interleukin 12 receptor, beta 2)
- Il13ra1 (interleukin 13 receptor, alpha 1)
- Il13ra2 (interleukin 13 receptor, alpha 2)
- Il23r (interleukin 23 receptor)
- Il2rg (interleukin 2 receptor, gamma chain)
- Il5ra (interleukin 5 receptor, alpha)
- Il6st (interleukin 6 signal transducer)
- Lepr (leptin receptor)
- Prlr (prolactin receptor)

Genes annotated directly: enables, IEA; ISO (4):
- Adam17 (a disintegrin and metallopeptidase domain 17)
- Elane (elastase, neutrophil expressed)
- Il17f (interleukin 17F)
- Park7 (Parkinson disease (autosomal recessive, early onset) 7)

Further genes annotated to more specific terms (106):
- Itgb1 (integrin beta 1 (fibronectin receptor beta))
- Sostdc1 (sclerostin domain containing 1)
- Ackr1 (atypical chemokine receptor 1)
- Thbs1 (thrombospondin 1)
- Acvr1 (activin A receptor, type 1)
- Cxcr5 (C-X-C motif chemokine receptor 5)
- Il22ra2 (interleukin 22 receptor, alpha 2)
- Cxcr2 (C-X-C motif chemokine receptor 2)
- Traf2 (TNF receptor-associated factor 2)
- Il18bp (interleukin 18 binding protein)
- Cd36 (CD36 molecule)
- Tmc8 (transmembrane channel-like gene family 8)
- Csf2ra (colony stimulating factor 2 receptor, alpha, low-affinity (granulocyte-macrophage))
- Eng (endoglin)
- Sost (sclerostin)
- Ccr4 (C-C motif chemokine receptor 4)
- Tsku (tsukushi, small leucine rich proteoglycan)
- Ccr9 (C-C motif chemokine receptor 9)
- Il11ra2 (interleukin 11 receptor subunit alpha 2)
- Hax1 (HCLS1 associated X-1)
- Cxcr3 (C-X-C motif chemokine receptor 3)
- Il1r2 (interleukin 1 receptor, type II)
- Il3ra (interleukin 3 receptor, alpha chain)
- Ltbp3 (latent transforming growth factor beta binding protein 3)
- Tnfrsf1b (tumor necrosis factor receptor superfamily, member 1b)
- Il20ra (interleukin 20 receptor, alpha)
- Ucma (upper zone of growth plate and cartilage matrix associated)
- Hmgb1 (high mobility group box 1)
- Hyal2 (hyaluronoglucosaminidase 2)
- Ackr3 (atypical chemokine receptor 3)
- Cer1 (cerberus 1, DAN family BMP antagonist)
- Il20rb (interleukin 20 receptor beta)
- Wfikkn2 (WAP, follistatin/kazal, immunoglobulin, kunitz and netrin domain containing 2)
- Ccr7 (C-C motif chemokine receptor 7)
- Ltbp4 (latent transforming growth factor beta binding protein 4)
- Ccrl2 (C-C motif chemokine receptor-like 2)
- Chrdl2 (chordin-like 2)
- Nbl1 (NBL1, DAN family BMP antagonist)
- Il12b (interleukin 12b)
- Twsg1 (twisted gastrulation BMP signaling modulator 1)
- Acvrl1 (activin A receptor, type II-like 1)
- Lrrc32 (leucine rich repeat containing 32)
- Cxcr1 (C-X-C motif chemokine receptor 1)
- Bmpr1a (bone morphogenetic protein receptor, type 1A)
- Ackr5 (atypical chemokine receptor 5)
- Il6ra (interleukin 6 receptor, alpha)
- Ccr6 (C-C motif chemokine receptor 6)
- Scube3 (signal peptide, CUB domain, EGF-like 3)
- Cd4 (CD4 antigen)
- Cxcr6 (C-X-C motif chemokine receptor 6)
- Ackr2 (atypical chemokine receptor 2)
- Agrn (agrin)
- Comp (cartilage oligomeric matrix protein)
- Il2ra (interleukin 2 receptor, alpha chain)
- Ccr3 (C-C motif chemokine receptor 3)
- A2m (alpha-2-macroglobulin)
- Itgav (integrin alpha V)
- Xcr1 (chemokine (C motif) receptor 1)
- Ackr4 (atypical chemokine receptor 4)
- Grem1 (gremlin 1, DAN family BMP antagonist)
- Ccr8 (C-C motif chemokine receptor 8)
- Tgfbr2 (transforming growth factor, beta receptor II)
- Il1r1 (interleukin 1 receptor, type I)
- Il1rn (interleukin 1 receptor antagonist)
- Il1rl1 (interleukin 1 receptor-like 1)
- Ccr1l1 (C-C motif chemokine receptor 1 like 1)
- Zfp36 (zinc finger protein 36)
- Il2rb (interleukin 2 receptor, beta chain)
- Ccr1 (C-C motif chemokine receptor 1)
- Plp2 (proteolipid protein 2)
- Nlrp2 (NLR family, pyrin domain containing 2)
- Gdf5 (growth differentiation factor 5)
- Klhl20 (kelch-like 20)
- Vasn (vasorin)
- Tgfb3 (transforming growth factor, beta 3)
- Il10ra (interleukin 10 receptor, alpha)
- Il9r (interleukin 9 receptor)
- Bmpr1b (bone morphogenetic protein receptor, type 1B)
- Il22ra1 (interleukin 22 receptor, alpha 1)
- Cops5 (COP9 signalosome subunit 5)
- Hjv (hemojuvelin BMP co-receptor)
- Ccr10 (C-C motif chemokine receptor 10)
- Trim16 (tripartite motif-containing 16)
- Fgf2 (fibroblast growth factor 2)
- Il18r1 (interleukin 18 receptor 1)
- Tgfbr1 (transforming growth factor, beta receptor I)
- Bmpr2 (bone morphogenetic protein receptor type 2)
- Grem2 (gremlin 2, DAN family BMP antagonist)
- Itgb3 (integrin beta 3)
- Ltbp1 (latent transforming growth factor beta binding protein 1)
- Ager (advanced glycosylation end product-specific receptor)
- Tcap (titin-cap)
- Il11ra1 (interleukin 11 receptor subunit alpha 1)
- Tnfrsf1a (tumor necrosis factor receptor superfamily, member 1a)
- Tgfbr3 (transforming growth factor, beta receptor III)
- Il12a (interleukin 12a)
- Itga4 (integrin alpha 4)
- Chrdl1 (chordin-like 1)
- Pdpn (podoplanin)
- Ccr5 (C-C motif chemokine receptor 5)
- Mmp8 (matrix metallopeptidase 8)
- Nrros (negative regulator of reactive oxygen species)
- Cx3cr1 (C-X3-C motif chemokine receptor 1)
- Wfikkn1 (WAP, FS, Ig, KU, and NTR-containing protein 1)
- Tgfbr3l (transforming growth factor, beta receptor III-like)
- Chrd (chordin)
